erbb signaling pathway
Homo sapiens, Harmonizome dataset GO Biological Process Annotations 2015

A series of molecular signals initiated by binding of a ligand to a member of the ERBB family of receptor tyrosine kinases on the surface of a cell, and ending with regulation of a downstream cellular process, e.g. transcription. (Gene Ontology, GO_0038127)

Link: http://amigo.geneontology.org/amigo/term/GO:0038127
Set type: biological process

Genes (199):
CD28 PTEN ITPR1 AP2A1 VIL1 AREG PRKCA FRS2 BCAR1 PRKAR1B IRS1 MAP2K2 CASP9 ADCY6 UBB PIGR AP2M1 REPS2 SHC1 PRKACG FGF10 AP2B1 ITPR2 ADCY5 PLCE1
FGF5 MAPKAP1 BTC ADCY2 TNRC6C AP2S1 PHLPP2 PRKAR1A PIK3R2 GAB1 PIK3CA PRKACA FGFR1 CDKN1B STAM2 EGFR FGF4 ADCY9 TSC2 FOXO4 AGO1 IRS2 TGFA PDPK1 RASSF2
HBEGF ARF4 FGF2 CDK1 AKT1 SPRY2 PTPN11 TRAT1 TGFB1 NRG2 ERBB3 CSK GRB2 EPS8 PRKACB EREG MYOC THEM4 FES FYN PTK2 CDC42 RPS6KB2 FGF7 CD80
PHLPP1 HGS MAPK3 AGO3 FGFR2 FGFR4 CBL FGF8 TNRC6A KIF16B YWHAB NRAS ITPR3 PIK3R1 EGF FGF19 FOXO1 SRC EFEMP1 RICTOR SOX9 BAD PIK3CB CD19 ARHGEF7
PLCG1 PDGFA NRG1 ADAM12 CAMK4 ERBB2 NRG4 PDGFRB FGF16 FGFR3 CAMLG AKT1S1 ADCY3 PDGFRA MOV10 GRB7 CD86 FGF22 RPS27A FOXO3 GAREM1 FGF23 HRAS FGF1 TNRC6B
IQGAP1 SPRY1 MTOR EPN1 GSK3B UBA52 CHUK ERBIN AGO2 PRKAR2A CRIPTO ERBB4 RPS6KA5 MAP2K1 PRKCG PDE1B ADAM10 STAM NCK2 PDE1C FGF3 ABL2 ABL1 EPS15L1 FGF20
ADCY8 KRAS CREB1 FGF18 MAPK1 PTPRR ADAM17 FGF17 SOS1 GRK2 PTK2B PDGFB PIK3C2A KIT MLST8 DGKD ADCY4 LCK ADCY1 CDKN1A FGF9 PDE1A EPS15 SH3KBP1 KLB
RAF1 TRIB3 MVP PXN ADCY7 PRKAR2B PIK3CD GSK3A PRKCD AP2A2 SOCS5 KITLG VAV1 KL FGF6 SHC3 SH3GL2 CLTA UBC AGO4 PRKCE NR4A1 MDM2 PAG1
